Cell type: Dendritic cell, Colorectum, Colorectal Cancer
Species: Homo sapiens
Database: CellMarker 2.0
Cell Ontology: CL:0000451
Papers: Immune overdrive signature in colorectal tumor subset predicts poor clinical outcome. The Journal of clinical investigation 2019 (PMID 31524634) | CXCL8 Associated Dendritic Cell Activation Marker Expression and Recruitment as Indicators of Favorable Outcomes in Colorectal Cancer. Frontiers in immunology 2021 (PMID 34025668)
Tissue: Colorectum
Condition: Colorectal Cancer

Marker genes (8):
- MHC-II: experiment (PMID 34025668)
- ICAM1 (intercellular adhesion molecule 1): reported as CD54; experiment (PMID 34025668)
- CD80 (CD80 molecule): experiment (PMID 34025668)
- CD83 (CD83 molecule): experiment (PMID 34025668)
- CD209 (CD209 molecule): review (PMID 31524634)
- ITGAX (integrin subunit alpha X): review (PMID 31524634)
- CD86 (CD86 molecule): experiment (PMID 34025668)
- HLA-DRB1 (major histocompatibility complex, class II, DR beta 1): review (PMID 31524634)
